WAY-343819
Homo sapiens, Probes & Drugs

Targets (10):
- ALDH1A1 (aldehyde dehydrogenase 1 family member A1): biochemical pActivity 4.9
- FFP: biochemical pActivity 4.15
- HTT (huntingtin): biochemical pActivity 5.0
- IMPA1 (inositol monophosphatase 1): biochemical pActivity 5.1
- KDM4E (lysine demethylase 4E): biochemical pActivity 4.55
- KMT2A (lysine methyltransferase 2A): biochemical pActivity 4.43
- L3MBTL1 (L3MBTL histone methyl-lysine binding protein 1): biochemical pActivity 5.45
- MEN1 (menin 1): biochemical pActivity 4.43
- RXFP1 (relaxin family peptide receptor 1): biochemical pActivity 4.55
- TRPM3 (transient receptor potential cation channel subfamily M member 3): biochemical pActivity 4.98
